Organism: Homo sapiens
Source: IntOGen compendium of mutational cancer drivers

Drivers (52):
- NOTCH1 (notch receptor 1): loss of function, (9% of 154 samples, CBIOP_WXS_CLL_BROAD_2013); (9% of 506 samples, CBIOP_WXS_CLL_IUOPA_2015)
- BRAF (B-Raf proto-oncogene, serine/threonine kinase): activating, (2% of 506 samples, CBIOP_WXS_CLL_IUOPA_2015); (3% of 68 samples, ICGC_WXS_CLLSLL_CLLE_ES_2019); 1 more
- CREBBP (CREB binding lysine acetyltransferase): loss of function, (1% of 506 samples, CBIOP_WXS_CLL_IUOPA_2015); (2% of 90 samples, PCAWG_WGS_LYMPH_CLL)
- MED12 (mediator complex subunit 12): activating, (1% of 506 samples, CBIOP_WXS_CLL_IUOPA_2015); (3% of 68 samples, ICGC_WXS_CLLSLL_CLLE_ES_2019)
- SETD2 (SET domain containing 2, histone lysine methyltransferase): loss of function, (1% of 506 samples, CBIOP_WXS_CLL_IUOPA_2015); (3% of 90 samples, PCAWG_WGS_LYMPH_CLL)
- DTX1 (deltex E3 ubiquitin ligase 1): loss of function, (2% of 506 samples, CBIOP_WXS_CLL_IUOPA_2015)
- CHD2 (chromodomain helicase DNA binding protein 2): loss of function, (3% of 154 samples, CBIOP_WXS_CLL_BROAD_2013); (4% of 506 samples, CBIOP_WXS_CLL_IUOPA_2015) | activating, (10% of 51 samples, ICGC_WGS_CLLSLL_CLLE_ES_2019); (9% of 68 samples, ICGC_WXS_CLLSLL_CLLE_ES_2019)
- BTG2 (BTG anti-proliferation factor 2): activating, (1% of 506 samples, CBIOP_WXS_CLL_IUOPA_2015)
- H4C9 (H4 clustered histone 9): activating, (4% of 51 samples, ICGC_WGS_CLLSLL_CLLE_ES_2019)
- BCR (BCR activator of RhoGEF and GTPase): activating, (2% of 154 samples, CBIOP_WXS_CLL_BROAD_2013); (1% of 506 samples, CBIOP_WXS_CLL_IUOPA_2015)
- PTPN11 (protein tyrosine phosphatase non-receptor type 11): activating, (1% of 506 samples, CBIOP_WXS_CLL_IUOPA_2015); (4% of 51 samples, ICGC_WGS_CLLSLL_CLLE_ES_2019)
- KMT2D (lysine methyltransferase 2D): loss of function, (1% of 154 samples, CBIOP_WXS_CLL_BROAD_2013) | activating, (1% of 506 samples, CBIOP_WXS_CLL_IUOPA_2015)
- BIRC3 (baculoviral IAP repeat containing 3): ambiguous mode, (2% of 506 samples, CBIOP_WXS_CLL_IUOPA_2015)
- NXF1 (nuclear RNA export factor 1): loss of function, (1% of 506 samples, CBIOP_WXS_CLL_IUOPA_2015); (4% of 90 samples, PCAWG_WGS_LYMPH_CLL)
- IRF4 (interferon regulatory factor 4): activating, (1% of 506 samples, CBIOP_WXS_CLL_IUOPA_2015); (3% of 90 samples, PCAWG_WGS_LYMPH_CLL)
- SETDB1 (SET domain bifurcated histone lysine methyltransferase 1): loss of function, (1% of 154 samples, CBIOP_WXS_CLL_BROAD_2013)
- MTOR (mechanistic target of rapamycin kinase): activating, (2% of 154 samples, CBIOP_WXS_CLL_BROAD_2013)
- NFKBIE (NFKB inhibitor epsilon): loss of function, (1% of 506 samples, CBIOP_WXS_CLL_IUOPA_2015); (3% of 90 samples, PCAWG_WGS_LYMPH_CLL)
- FAT3 (FAT atypical cadherin 3): activating, (3% of 154 samples, CBIOP_WXS_CLL_BROAD_2013); (1% of 506 samples, CBIOP_WXS_CLL_IUOPA_2015)
- IKZF3 (IKAROS family zinc finger 3): activating, (1% of 506 samples, CBIOP_WXS_CLL_IUOPA_2015)
- ARID1A (AT-rich interaction domain 1A): loss of function, (1% of 506 samples, CBIOP_WXS_CLL_IUOPA_2015); (3% of 68 samples, ICGC_WXS_CLLSLL_CLLE_ES_2019)
- TP53 (tumor protein p53): activating, (10% of 154 samples, CBIOP_WXS_CLL_BROAD_2013); (2% of 506 samples, CBIOP_WXS_CLL_IUOPA_2015); 2 more
- LYN (LYN proto-oncogene, Src family tyrosine kinase): activating, (1% of 154 samples, CBIOP_WXS_CLL_BROAD_2013)
- BTG1 (BTG anti-proliferation factor 1): loss of function, (1% of 154 samples, CBIOP_WXS_CLL_BROAD_2013)
- LRP1B (LDL receptor related protein 1B): activating, (5% of 506 samples, CBIOP_WXS_CLL_IUOPA_2015); (7% of 68 samples, ICGC_WXS_CLLSLL_CLLE_ES_2019)
- BCOR (BCL6 corepressor): loss of function, (1% of 506 samples, CBIOP_WXS_CLL_IUOPA_2015); (3% of 90 samples, PCAWG_WGS_LYMPH_CLL)
- FBXW7 (F-box and WD repeat domain containing 7): activating, (2% of 154 samples, CBIOP_WXS_CLL_BROAD_2013) | loss of function, (1% of 506 samples, CBIOP_WXS_CLL_IUOPA_2015)
- ASXL1 (ASXL transcriptional regulator 1): loss of function, (1% of 506 samples, CBIOP_WXS_CLL_IUOPA_2015); (2% of 90 samples, PCAWG_WGS_LYMPH_CLL)
- NRAS (NRAS proto-oncogene, GTPase): activating, (3% of 154 samples, CBIOP_WXS_CLL_BROAD_2013)
- POT1 (protection of telomeres 1): loss of function, (3% of 154 samples, CBIOP_WXS_CLL_BROAD_2013); (3% of 506 samples, CBIOP_WXS_CLL_IUOPA_2015); 2 more | activating, (3% of 68 samples, ICGC_WXS_CLLSLL_CLLE_ES_2019)
- KRAS (KRas proto-oncogene, GTPase): activating, (2% of 154 samples, CBIOP_WXS_CLL_BROAD_2013); (1% of 506 samples, CBIOP_WXS_CLL_IUOPA_2015)
- NTRK2 (neurotrophic receptor tyrosine kinase 2): activating, (3% of 68 samples, ICGC_WXS_CLLSLL_CLLE_ES_2019)
- SPEN (spen family transcriptional repressor): loss of function, (2% of 154 samples, CBIOP_WXS_CLL_BROAD_2013); (1% of 506 samples, CBIOP_WXS_CLL_IUOPA_2015); 2 more
- FAT4 (FAT atypical cadherin 4): activating, (3% of 154 samples, CBIOP_WXS_CLL_BROAD_2013) | loss of function, (4% of 90 samples, PCAWG_WGS_LYMPH_CLL)
- KDR (kinase insert domain receptor): activating, (1% of 506 samples, CBIOP_WXS_CLL_IUOPA_2015)
- MGA (MAX dimerization protein MGA): loss of function, (2% of 506 samples, CBIOP_WXS_CLL_IUOPA_2015); (3% of 90 samples, PCAWG_WGS_LYMPH_CLL)
- MYD88 (MYD88 innate immune signal transduction adaptor): activating, (7% of 154 samples, CBIOP_WXS_CLL_BROAD_2013); (4% of 506 samples, CBIOP_WXS_CLL_IUOPA_2015); 2 more
- DDX3X (DEAD-box helicase 3 X-linked): activating, (2% of 506 samples, CBIOP_WXS_CLL_IUOPA_2015); (4% of 51 samples, ICGC_WGS_CLLSLL_CLLE_ES_2019); 1 more
- CCND2 (cyclin D2): loss of function, (1% of 506 samples, CBIOP_WXS_CLL_IUOPA_2015); (4% of 51 samples, ICGC_WGS_CLLSLL_CLLE_ES_2019)
- EGR2 (early growth response 2): activating, (2% of 506 samples, CBIOP_WXS_CLL_IUOPA_2015)
- XPO1 (exportin 1): activating, (3% of 154 samples, CBIOP_WXS_CLL_BROAD_2013); (2% of 506 samples, CBIOP_WXS_CLL_IUOPA_2015); 2 more
- NF1 (neurofibromin 1): activating, (3% of 68 samples, ICGC_WXS_CLLSLL_CLLE_ES_2019)
- ZMYM3 (zinc finger MYM-type containing 3): activating, (1% of 506 samples, CBIOP_WXS_CLL_IUOPA_2015); (3% of 90 samples, PCAWG_WGS_LYMPH_CLL)
- ATM (ATM serine/threonine kinase): loss of function, (5% of 154 samples, CBIOP_WXS_CLL_BROAD_2013); (5% of 506 samples, CBIOP_WXS_CLL_IUOPA_2015); 2 more | activating, (6% of 51 samples, ICGC_WGS_CLLSLL_CLLE_ES_2019)
- RIPK1 (receptor interacting serine/threonine kinase 1): loss of function, (3% of 154 samples, CBIOP_WXS_CLL_BROAD_2013)
- ROBO2 (roundabout guidance receptor 2): loss of function, (1% of 506 samples, CBIOP_WXS_CLL_IUOPA_2015)
- ATRX (ATRX chromatin remodeler): activating, (1% of 506 samples, CBIOP_WXS_CLL_IUOPA_2015); (2% of 90 samples, PCAWG_WGS_LYMPH_CLL)
- MAPK1 (mitogen-activated protein kinase 1): activating, (1% of 154 samples, CBIOP_WXS_CLL_BROAD_2013)
- FUBP1 (far upstream element binding protein 1): loss of function, (1% of 506 samples, CBIOP_WXS_CLL_IUOPA_2015)
- CNOT3 (CCR4-NOT transcription complex subunit 3): activating, (2% of 506 samples, CBIOP_WXS_CLL_IUOPA_2015)
- SF3B1 (splicing factor 3b subunit 1): activating, (14% of 154 samples, CBIOP_WXS_CLL_BROAD_2013); (8% of 506 samples, CBIOP_WXS_CLL_IUOPA_2015); 3 more
- SALL4 (spalt like transcription factor 4): activating, (1% of 154 samples, CBIOP_WXS_CLL_BROAD_2013)

Gene list: Driver genes in CLLSLL
Parent terms: is a Cancer driver genes, all tumour types
